microRNA set: RP5-1172N10.3
Species: Homo sapiens
Database: miEAA, NPInter mature

microRNAs (8):
- hsa-miR-146a-3p
- hsa-miR-146b-5p
- hsa-miR-200b-5p
- hsa-miR-200c-3p
- hsa-miR-224-5p
- hsa-miR-379-3p
- hsa-miR-429
- hsa-miR-494-3p
